# RP11-357H14.16

Organism: Homo sapiens
Source: miEAA, NPInter mature

microRNAs (1):
- hsa-miR-106a-3p
